Phenotype: uterine vulval cell development variant
Species: Caenorhabditis elegans
Database: WormBase phenotype annotations
Description: Variations in the progression of the epithelial cells that form the interface between the uterus and the vulva (likely via a multilayered set of flaps) over time from an initial condition to a later condition compared to control animals (Wormatlas).
Identifier: WBPhenotype:0000817
Parent terms: is a cell development variant; is a reproductive system development variant

Genes whose perturbation gives this phenotype (2):
- vrk-1 (Serine/threonine-protein kinase VRK1): (allele) WBPaper00049173
- nhr-67 (Nuclear hormone receptor family member nhr-67): (allele) WBPaper00039839
